Organism: Aspergillus nidulans FGSC A4
Source: Gene Ontology annotations
Aspect: biological process
Evidence codes: IBA biological aspect of ancestor; IEA electronic annotation

Genes annotated directly (1):
- ANIA_11104 (WASP family protein): involved in, IEA

Genes annotated directly: involved in, IBA; IEA (7):
ANIA_00140, ANIA_00306, ANIA_00673, ANIA_04919, ANIA_05778, ANIA_08065, ANIA_08698

GO term: Arp2/3 complex-mediated actin nucleation
The actin nucleation process in which actin monomers combine to form a new branch on the side of an existing actin filament; mediated by the Arp2/3 protein complex and its interaction with other proteins.
Identifier: GO:0034314
Synonyms: actin filament branch nucleation; branched actin filament nucleation
Parent terms: is a actin nucleation
